Organism: Saccharomyces cerevisiae
Source: YeastCyc, ConsensusPathDB

Genes (3):
NIT2, NIT1, NIT3

Pathway: indole-3-acetate biosynthesis V (bacteria and fungi)
